Organism: Danio rerio
Source: FishEnrichr library GO Biological Process GeneRIF Predicted zscore
Set type: genes predicted for the term from their co-expression with genes already linked to it

Genes (87):
ascl1b, atoh8, atp1a2a, atp2a1, boc, cav1, cav3, cavin4b, cdh2, cdon, chrnd, col11a2, col12a1a, col18a1a, col1a1b, col2a1a, col2a1b, col4a5, col4a6, crabp2a, dla, dmd, dtnba, egfl6, epha4a,
evx2, ewsr1a, fgfr2, frem3, fzd2, gsk3ba, hspg2, isl2a, itgb1a, jam3b, ldb3a, lum, matn1, mdka, mef2ca, meis1b, mmp2, mybpc1, mybpc2b, mylpfa, myo18aa, naca, net1, ngs, nme2b.2,
nr2f1a, otpb, pax9, pcdh18b, pdlim7, pomca, ppp2r3a, pvalb7, rab11a, rapsn, robo2, rpl22, rpl36, rtn4a, s1pr1, scn1ba, sema3aa, shox, slc6a5, slc6a9, slit3, smad1, smyd1a, smyd1b, smyhc1,
sox9a, sparc, stac3, tfap2a, thbs4b, tmod4, tnnt3a, uqcrb, vdac2, wls, yap1, zeb1b

Gene list: regulation of skeletal muscle fiber development (GO:0048742)
